Organism: Caenorhabditis elegans
Source: WormEnrichr library Coexpression Predicted GO Biological Process 2018
Set type: genes predicted for the term from their co-expression with genes already linked to it

Genes (200):
abt-1, abt-5, acdh-8, acl-13, alg-3, alg-4, anp-1, ant-1.3, ant-1.4, aqp-3, B0207.7, B0218.5, B0524.2, C02G6.2, C03C10.2, C05C12.1, C06A8.6, C08F8.6, C09D4.3, C10G11.8, C14A4.13, C14C10.1, C18H7.4, C25A8.5, C27A7.5,
C27D6.11, C27D8.1, C28A5.6, C28F5.4, C33F10.12, C34B2.3, C35E7.10, C49C8.1, C50F4.10, C55B7.10, C55C3.4, C56A3.8, C56G2.5, catp-4, cbs-2, cdc-25.4, clp-3, clp-6, cnnm-4, cnnm-5, cpb-1, cpb-2, cyc-2.2, cyn-2, cysl-4,
D2024.1, D2045.5, dhhc-12, ect-2, elo-7, elo-8, F21F3.2, F22B3.8, F23C8.7, F23C8.8, F25F2.1, F26A1.3, F26A1.4, F26E4.5, F32B4.2, F33D11.7, F35C11.3, F36H12.9, F37A4.5, F38E1.3, F41G3.5, F53C3.1, F56F4.3, F57B9.8, F59A3.8,
F59A6.4, fer-1, fis-1, fog-3, frk-1, gcy-12, gcy-2, glna-3, glo-4, gskl-2, gsp-3, gsp-4, H05L14.1, hcp-2, hecw-1, his-70, hsp-4, immt-2, K06H7.8, K07A3.3, K09B11.5, K09E4.1, K11C4.1, kin-14, kin-21,
kin-24, kin-26, kin-35, kin-5, kmo-2, M05D6.1, M7.7, marc-1, marc-2, mib-1, mps-3, msp-38, msp-77, nape-2, ncr-2, nkb-2, pck-3, R05H5.4, R10D12.10, R11E3.1, R13H9.6, rnh-1.1, rpn-6.2, scrm-5, scrm-6,
scrm-7, scrm-8, snf-10, snf-2, snf-5, snf-7, snf-9, snpc-1.3, spe-10, spe-12, spe-15, spe-17, spe-19, spe-21, spe-4, spe-41, spe-5, spe-55, spe-6, spe-8, sulp-6, T05A7.6, T05C12.1, T05F1.8, T06C10.3,
T09B4.7, T11F8.4, T15B12.2, T19D12.5, T21G5.1, T25B9.4, T25B9.5, tag-191, tag-314, tag-344, tat-3, ttbk-2.1, ttbk-2.2, ttbk-8.1, ttbk-8.2, twk-37, uggt-2, W01B6.5, W02B12.12, W03A5.1, W03G9.5, W06F12.3, wht-4, wht-5, wht-6,
wht-8, Y106G6D.4, Y106G6E.1, Y116A8C.24, Y38H8A.4, Y39G8C.2, Y43C5B.2, Y47G6A.13, Y52D5A.2, Y65B4A.9, Y69E1A.3, Y69F12A.1, Y71F9AL.2, Y92H12A.2, ZC581.2, ZC581.7, ZK1251.3, ZK354.2, ZK354.6, ZK507.1, ZK507.3, ZK622.1, ZK666.8, ZK945.8, ZK970.8

Gene list: heterocycle biosynthetic process (GO:0018130)
